Organism: Mus musculus
Source: miEAA, GO Annotations indirect mature

microRNAs (11):
- mmu-miR-1199-5p
- mmu-miR-337-5p
- mmu-miR-546
- mmu-miR-17-5p
- mmu-miR-1195
- mmu-miR-3106-5p
- mmu-miR-3473c
- mmu-miR-3089-5p
- mmu-miR-24-3p
- mmu-miR-384-3p
- mmu-miR-203-3p

microRNA set: ciliary tip (GO:0097542)
